# NRIF signals cell death from the nucleus

Organism: Homo sapiens
Source: miEAA, miRPathDB Reactome mature

microRNAs (18):
hsa-miR-130a-3p, hsa-miR-146a-5p, hsa-miR-146b-5p, hsa-miR-301a-3p, hsa-miR-301b-3p, hsa-miR-363-5p, hsa-miR-3666, hsa-miR-3678-3p, hsa-miR-4295, hsa-miR-454-3p, hsa-miR-488-3p, hsa-miR-651-3p, hsa-miR-653-5p, hsa-miR-6716-5p, hsa-miR-6730-5p, hsa-miR-6745, hsa-miR-7161-3p, hsa-miR-877-5p
